Organism: Rattus norvegicus
Source: Rat Genome Database Pathway Ontology annotations
Evidence codes: ISO sequence orthology

Genes annotated directly: ISO from SMPDB (31):
Adra1a, Atp1a1, Atp1a2, Atp1a3, Atp1a4, Atp1b1, Atp1b2, Atp1b3, Atp1b4, Cacna1a, Cacna2d2, Cacnb1, Chrna4, Chrnb2, Cyp2d4, Drd1, Fxyd2, Grin1, Grin2a, Grin3a, Htr1a, Kcnd2, Kcnip2, Oprm1, Pcsk2,
Pomc, Scn10a, Scn1b, Slc6a2, Slc6a3, Slc6a4

Pathway: desipramine pharmacodynamics pathway
The pathway of desipramine-target interaction and of the biochemical or physiological responses to drug. The drug is used in the treatment of major depression and its effect results from inhibition of norepinephrine and to a lesser extent serotonin neurotransmitter reuptake. Genetic variations can cause differences in the response of the organism to the drug.
Identifier: PW:0002090
Parent terms: is a desipramine drug pathway
